Organism: Drosophila melanogaster
Source: Gene Ontology annotations
Aspect: biological process
Evidence codes: IBA biological aspect of ancestor; IMP mutant phenotype

Genes annotated directly (2):
- Arl8 (ADP ribosylation factor-like 8): involved in, IMP PMID:30115618; IBA
- Snapin (SNAP associated protein): involved in, IBA

GO term: late endosome to lysosome transport
The directed movement of substances from late endosome to lysosome.
Identifier: GO:1902774
Parent terms: is a lysosomal transport
